Gene set: ARPC5
Species: Homo sapiens
Database: Enrichr library BioPlex 2017
Set type: proteins that physically interact with the named protein or belong to its complex
Resource: http://bioplex.hms.harvard.edu/

Genes (17):
- POLA2 (DNA polymerase alpha 2, accessory subunit)
- PRKD2 (protein kinase D2)
- ACTR3B (actin related protein 3B)
- ZNG1C (Zn regulated GTPase metalloprotein activator 1C)
- RBCK1 (RANBP2-type and C3HC4-type zinc finger containing 1)
- TUBA4A (tubulin alpha 4a)
- UBB (ubiquitin B)
- VPS13A (vacuolar protein sorting 13 homolog A)
- HUS1 (HUS1 checkpoint clamp component)
- RAD21 (RAD21 cohesin complex component)
- ACTR3 (actin related protein 3)
- VPS13C (vacuolar protein sorting 13 homolog C)
- TRO (trophinin)
- MKS1 (MKS transition zone complex subunit 1)
- ARPC3 (actin related protein 2/3 complex subunit 3)
- ARPC1A (actin related protein 2/3 complex subunit 1A)
- ARPC1B (actin related protein 2/3 complex subunit 1B)
